Organism: Saccharomyces cerevisiae S288C
Source: Gene Ontology annotations
Aspect: molecular function
Evidence codes: IEA electronic annotation; IMP mutant phenotype

Genes annotated directly (1):
- GRE2: enables, IMP PMID:16999827; IEA

Further genes annotated to more specific terms (2):
- ADH6 (NADP-dependent alcohol dehydrogenase)
- ADH7 (NADP-dependent alcohol dehydrogenase)

GO term: 3-methylbutanal reductase [NAD(P)H] activity
Catalysis of the reaction: 3-methylbutanol + NAD(P)+ = 3-methylbutanal + NAD(P)H + H+. 3-methylbutanal is also known as isovaleraldehyde.
Identifier: GO:0046568
Synonyms: 3-methylbutanol:NAD(P) oxidoreductase activity; 3-methylbutyraldehyde reductase activity; isoamyl alcohol oxidase activity
Parent terms: is a alcohol dehydrogenase [NAD(P)+] activity
Child terms with annotated genes: 3-methylbutanal reductase (NADPH) activity (3)
